GO term: tRNA (N(6)-L-threonylcarbamoyladenosine(37)-C(2))-methylthiotransferase activity
Species: Bos taurus
Database: Gene Ontology annotations
Description: Catalysis of the reaction: N(6)-L-threonylcarbamoyladenosine(37) in tRNA + [sulfur carrier]-SH + AH2 + 2 S-adenosyl-L-methionine = 2-methylsulfanyl-N(6)-L-threonylcarbamoyladenosine(37) in tRNA + [sulfur carrier]-H + 5'-deoxyadenosine + L-methionine + A + S-adenosyl-L-homocysteine + 2 H+.
Identifier: GO:0035598
Synonyms: N6-threonylcarbomyladenosine methylthiotransferase activity; t6A methylthiotransferase activity
Parent terms: is a methylthiotransferase activity; is a catalytic activity, acting on a tRNA
Aspect: molecular function
Evidence codes: IEA electronic annotation

Genes annotated directly (1):
- CDKAL1 (CDK5 regulatory subunit associated protein 1 like 1): enables, IEA
